L-glutamate transmembrane transport
Escherichia coli K-12, Gene Ontology annotations

The directed movement of L-glutamate across a membrane by means of some agent such as a transporter or a pore.

Identifier: GO:0015813
Parent terms: is a L-glutamate import; is a L-alpha-amino acid transmembrane transport
Child terms with annotated genes: L-glutamate import across plasma membrane (4)
Aspect: biological process
Evidence codes: EXP inferred from experiment; IBA biological aspect of ancestor; IDA direct assay; IEA electronic annotation

Genes annotated directly (2):
- gltI (glutamate/aspartate ABC transporter periplasmic binding protein): acts upstream of or within, IDA PMID:1091635; IDA PMID:236016
- gltS (glutamate:sodium symporter): acts upstream of or within, EXP PMID:2017136 | involved in, IEA; IBA

Further genes annotated to more specific terms (3):
gltJ, gltK, gltL
